sensory perception of taste (GO:0050909)
Caenorhabditis elegans, WormEnrichr library GO Biological Process AutoRIF Predicted zscore

Set type: genes predicted for the term from their co-expression with genes already linked to it

Genes (200):
aat-5, abts-3, acy-2, aexr-3, amt-3, apt-9, arcp-1, atln-2, bug-1, C03H5.6, C26D10.6, C34B4.3, cab-1, cal-4, camt-1, cdka-1, cest-19, cha-1, cho-1, ckr-2, clh-2, clip-1, cmk-1, cpna-5, daf-37,
daf-5, dgk-1, dgk-5, DH11.5, dkf-2, dmsr-1, dmsr-8, dop-1, dop-2, dop-5, drn-1, dyn-1, eat-4, egl-10, egl-2, egl-21, egl-36, egl-8, exp-2, F10E7.9, F19C6.3, F20A1.4, F20D6.8, F21D12.3, F28E10.1,
F32B5.7, F54C9.7, F54G2.1, F57C7.4, flp-1, flp-9, frm-8, frpr-9, gar-1, gar-2, gbb-1, gbb-2, glb-24, glb-25, glc-3, gnrr-4, gpa-3, gpa-7, gpcp-1, H10E21.5, ida-1, ilcr-1, irld-2, jip-1, jnk-1,
K02F2.5, K05F1.6, K09E4.4, kcc-2, kcnl-1, kcnl-2, kcnl-3, kin-1, klp-4, kvs-1, kvs-3, lev-10, lgc-38, lgc-39, lgc-50, lgc-56, lgc-57, lgc-58, lge-1, lim-9, madd-4, marc-5, mec-1, mec-18, mec-4,
mfsd-6, mgl-2, mgl-3, mpz-1, nca-2, ncx-4, nep-11, nep-21, nep-26, nhr-157, nlp-13, nlp-14, nlp-18, nlp-8, nlp-99, npr-16, npr-18, npr-2, npr-27, npr-28, npr-29, npr-3, npr-7, nrsn-1, nrx-1,
nssp-70, olrn-1, pde-1, pde-3, pde-4, pdf-1, pdfr-1, pghm-1, pitp-1, plc-1, pll-1, prhg-1, ptl-1, qui-1, R13H7.2, rab-3, rbf-1, rga-6, rgs-6, rimb-1, sbt-1, scd-2, seb-3, shk-1, shl-1,
shw-1, sipa-1, slo-2, snt-3, snt-4, sol-1, srsy-2, ssr-2, sue-1, sul-2, syd-1, T12A7.2, T28D6.5, tag-180, tax-6, tbc-8, tom-1, tpa-1, trk-1, trp-1, trp-2, twk-17, twk-2, twk-43, tyra-3,
ubc-17, unc-10, unc-103, unc-104, unc-13, unc-14, unc-18, unc-2, unc-25, unc-36, unc-41, unc-43, unc-58, unc-7, unc-77, unc-79, unc-80, unc-9, VM106R.1, W05F2.7, W05H12.1, xbx-5, Y9C2UA.1, ZC581.9, zig-5
